# somatic stem cell population maintenance

Organism: Macaca mulatta
Source: Gene Ontology annotations
Aspect: biological process
Evidence codes: IEA electronic annotation; ISS sequence or structural similarity

Any process by which an organism retains a population of somatic stem cells, undifferentiated cells in the embryo or adult which can undergo unlimited division and give rise to cell types of the body other than those of the germ-line.

Genes annotated directly (4):
- SOX9 (SRY-box transcription factor 9): involved in, ISS
- ZFP36L2 (ZFP36 ring finger protein like 2): involved in, IEA
- NOG (noggin): involved in, IEA
- REST (RE1 silencing transcription factor): involved in, IEA

Further genes annotated to more specific terms (1):
SIX2

Identifier: GO:0035019
Parent terms: is a stem cell population maintenance
Child terms with annotated genes: mesenchymal stem cell maintenance involved in nephron morphogenesis (1)
